# Mesoaxial synostotic syndactyly with phalangeal reduction

Organism: Homo sapiens
Source: Orphanet rare diseases and associated genes

A rare non-syndromic syndactyly characterized by mesoaxial reduction of fingers, complete syndactyly of the 3rd and 4th fingers with synostoses of the corresponding metacarpals and associated single phalanges, malformed thumbs, and hypoplasia and clinodactyly of the 5th finger. Preaxial webbing of toes with terminal phalangeal hypoplasia of all toes has been reported in association.

Associated genes (1):
- BHLHA9 (basic helix-loop-helix family member a9): disease-causing germline mutation(s), PMID:25466284

Identifier: ORPHA:157801
Parent terms: is a Non-syndromic syndactyly
